Disease: bladder urothelial carcinoma
Species: Danio rerio
Database: Alliance of Genome Resources disease annotations
Description: A bladder carcinoma that has material basis in transitional cells located in the lining of the bladder.
Identifier: DOID:4006
Parent terms: is a transitional cell carcinoma; is a bladder carcinoma
Evidence codes: IEA electronic annotation

Associated genes (5):
- kdm6al (lysine (K)-specific demethylase 6A, like): implicated via orthology, IEA based on KDM6A (Hsa)
- kdm6a (lysine demethylase 6A): implicated via orthology, IEA based on KDM6A (Hsa)
- ca2 (carbonic anhydrase 2): marker via orthology, IEA based on CA2 (Hsa)
- fgfr3 (fibroblast growth factor receptor 3): marker via orthology, IEA based on FGFR3 (Hsa)
- cahz (carbonic anhydrase): marker via orthology, IEA based on Ca2 (Rno); IEA based on CA2 (Hsa)
